Organism: Sus scrofa
Source: Gene Ontology annotations
Aspect: molecular function
Evidence codes: IEA electronic annotation

Genes annotated directly (1):
- PADI4: enables, IEA

GO term: histone H3R8 arginine deiminase activity
Catalysis of the reaction: H2O + histone H3 L-arginyl (position 8)= histone H3 L-citrullyl (position 8) + NH4+, resulting in histone H3 citrullination at position 8.
Identifier: GO:0140796
Synonyms: H3-R8 citrullination; histone H3-R8 arginine deiminase activity; histone-arginine deiminase activity (H3-R8 specific)
Parent terms: is a histone H3 arginine deiminase activity
